CREBL2 (cAMP responsive element binding protein like 2)
Homo sapiens, ChEA3 tissue library, osteoblast

Content: genes co-expressed with the factor in samples of this tissue

Co-expressed genes (300):
ZBTB44, SAMTOR, EFCAB7, ATOSA, OSBPL1A, CREBRF, BBS2, VPS41, TBCK, RBM43, PCMTD1, ZNF106, TP53INP1, FGF14, SUMF1, DTWD1, CEPT1, CLIP4, POLR2M, RMDN2, CARF, CERT1, JMY, NBR1, DPYD,
TANK, CYP2U1, IFT80, TK2, PTCHD4, PIK3IP1, MKLN1, HBP1, N4BP2L1, GCC2, PSD3, RP11-632K20.7, NEK11, MIER1, PCYOX1, PLSCR4, ANKRD10, TMEM67, CTSO, SNX13, TRIM2, CYP2A7, DENND4A, ZFP14, TMEM106B,
RRAGB, FBXO25, RB1CC1, MPDZ, CARD6, OXR1, TOR1AIP1, BBS1, CD47, MARCHF8, BTBD8, BCAS3, CEP162, PRKAR1A, EFEMP1, DST, STX7, PCNX2, PIGB, CHIC1, CPLANE1, DDR2, ANKRD12, AFTPH, FIG4,
NAALADL2, FBXO32, TMX4, BCKDHB, PLEKHH2, AGGF1, EPS15, FMO5, XRN1, RBL2, RUFY3, SELENOP, EXOC4, DHX40, FCHO2, NCOA2, NHLRC3, MAN1C1, VPS8, CEP126, SEMA3C, ELP2, SLC38A6, PTPN4, DMXL1,
PARD3B, CCDC144BP, FUCA1, EFHC1, ATG14, CPNE3, ARNT, ZNF91, GNS, MINDY1, BLTP1, LUM, PDE4DIP, DIS3L, PPM1A, STX17, ARHGAP12, KAT2B, ZFYVE9, PLEKHM3, KCTD18, ESR1, WDFY3, SPPL2A, SNX29,
SH3BP5, CDC14B, SBF2, PDE1A, KIAA1143, LRBA, VPS13B, SERINC1, EXOC6B, RRM2B, CYBRD1, ZNF436, ZNF573, KRIT1, RNLS, DCAF6, TBC1D5, PFKFB2, TRPM7, ZNF528, MYCBP2, KLHL3, SWT1, ZNF350, NSMAF,
VIT, ACAP2, SCYL3, PC, ATP6V1A, SERAC1, SPG11, ZNF638, BICC1, EFCAB6, TMEM135, TTBK2, ZNF701, PDE1C, FBXL4, SFRP4, SLC66A3, FAABTP, SNED1, TMEM59, ASAP3, N4BP2L2, ATM, ASB8, ARHGAP5,
BRINP1, ZNF836, ERMARD, ACSS3, POFUT3, ADAM17, MIMS2, MMAA, SCAI, BORCS5, DYNC2LI1, NADK2, ZNF529, EEA1, TCP11L2, PSEN1, DENND10, TP53BP1, MSR1, PHC3, GOLM2, ZBTB37, DLG2, TBC1D12, SLC49A4,
HSPE1P26, UBE2D3P3, GLIPR1L1, RCOR3, FBXO33, RANBP3L, FBXL17, SLITRK4, GTF2IRD2B, ZNF226, ZBTB20, SNX9, ADD3, ZMAT3, ARIH1, IRAK1BP1, DNAJC13, TSPYL1, MBD5, DENND4C, ZNF37BP, SH3D19, PROS1, ANKHD1, SNX14,
HECA, TOGARAM1, SESTD1, TRAM1, ABCA8, ELK4, LPIN1, ABCA7, TDRD3, C1GALT1, DOP1A, ERCC5, TNKS, LRRN4CL, RASA2, TCTN1, FAM20B, FBXL20, ZNF559, CXADRP3, BAZ2B, MPPE1, ADGB, PCNX4, WDR19,
SH3YL1, LRRC37A3, WDR48, VPS13D, CCDC180, LPIN2, ZFP90, GLRB, RBMS3, BROX, ATP9A, ZNF667, TMED10, ZNF570, CATSPERE, MAF, FRS2, IRX6, SLC16A4, DCUN1D1, ZYG11B, TM4SF20, TMTC1, FRY, PHKB,
HIPK3, DNAH1, RESF1, UMAD1, IL6ST, DAPK1, CRY2, KIF27, LRRTM2, SAV1, VPS13C, CD302, DYNC2H1, AASDH, KANSL1L, ZNF717, BLTP2, TBC1D15, RAB11FIP1P1, DMGDH, TAS2R4, DSEL, LYRM9, PAN3, CLEC2D
